ankylosis
Rattus norvegicus, Rat Genome Database disease ontology annotations

An arthropathy where there is a stiffness of a joint, the result of injury or disease. The rigidity may be complete or partial and may be due to inflammation of the tendinous or muscular structures outside the joint or of the tissues of the joint itself.

Identifier: DOID:227
Synonyms: ankyloses
Parent terms: is a arthropathy
Child terms with annotated genes: tarsal-carpal coalition syndrome (1); ankylosing spondylitis (36); Distal Symphalangism (3); Stapes Ankylosis with Broad Thumbs and Toes (1); Temporomandibular Ankylosis (1)
Evidence codes: ISO sequence orthology

Genes annotated directly (2):
- Ankh (ANKH inorganic pyrophosphate transport regulator): ISO from CTD PMID:32188494
- Fgfr2 (fibroblast growth factor receptor 2): ISO from CTD PMID:9605588

Further genes annotated to more specific terms (40):
- Ace (angiotensin I converting enzyme)
- Adipoq (adiponectin, C1Q and collagen domain containing)
- Ano6 (anoctamin 6)
- Antxr2 (ANTXR cell adhesion molecule 2)
- Aspn (asporin)
- Card9 (caspase recruitment domain family, member 9)
- Crp (C-reactive protein)
- Cyp1a1 (cytochrome P450, family 1, subfamily a, polypeptide 1)
- Erap1 (endoplasmic reticulum aminopeptidase 1)
- Fcgr3a (Fc gamma receptor 3A)
- Gdf5 (growth differentiation factor 5)
- Igfbp3 (insulin-like growth factor binding protein 3)
- Il12b (interleukin 12B)
- Il17a (interleukin 17A)
- Il1r2 (interleukin 1 receptor type 2)
- Il23r (interleukin 23 receptor)
- Il6 (interleukin 6)
- Irak1 (interleukin-1 receptor-associated kinase 1)
- Jak2 (Janus kinase 2)
- Kdm5a (lysine demethylase 5A)
- Mthfr (methylenetetrahydrofolate reductase)
- Nog (noggin)
- Pgf (placental growth factor)
- Psmb9 (proteasome 20S subunit beta 9)
- Ptger4 (prostaglandin E receptor 4)
- Ror2 (receptor tyrosine kinase-like orphan receptor 2)
- RT1-Ba (RT1 class II, locus Ba)
- RT1-Bb (RT1 class II, locus Bb)
- RT1-CE13 (RT1 class I, locus CE13)
- RT1-Db1 (RT1 class II, locus Db1)
- Runx2 (RUNX family transcription factor 2)
- Runx3 (RUNX family transcription factor 3)
- Tap1 (transporter 1, ATP binding cassette subfamily B member)
- Tap2 (transporter 2, ATP binding cassette subfamily B member)
- Tbkbp1 (TBK1 binding protein 1)
- Thbd (thrombomodulin)
- Tlr4 (toll-like receptor 4)
- Tlr5 (toll-like receptor 5)
- Tnfrsf1b (TNF receptor superfamily member 1B)
- Vip (vasoactive intestinal peptide)
